# JHOM1

Organism: Homo sapiens
Source: Harmonizome dataset Achilles Cell Line Gene Essentiality Profiles
Set type: cell line
Association: gene-cell line associations by sensitivity of cell line to gene knockdown
Measurement: relative cell proliferation

A immortal human ovary-derived fibroblast cell line cell that has the characteristics: Human ovary mucinous adenocarcinoma cell line. (Cell Line Ontology, CLO_0051441)

Increased fitness (358):
HLA-DRB5, DLG5, PLSCR2, RHOT2, PPT2-EGFL8, SERPINA6, SLCO4A1, UCK2, ATP6V1C2, KIR2DL2, TSHZ1, RNF39, KIR2DS5, LRCH4, PCDH17, PFN4, DHH, SLAMF7, HSD11B1L, RPS6KL1, ST6GALNAC6, PLAGL2, PRKCZ, LCN15, AFG3L2,
SETBP1, ARG2, PMVK, SLC16A8, ZNF45, RGS19, GALR2, TRIM58, CALML3, METTL14, ANXA7, DIMT1, OR1E1, ATP1A4, PFN1, MMP26, BRMS1, XPNPEP3, HMGB1, PDK2, TENT4A, HHAT, KIR2DS1, CYP2W1, LRP6,
SRSF3, MC4R, TNPO1, H3C8, RAB15, DIAPH2, ZNF227, RPS8, DNASE1L2, PRKAB2, DSG1, AGPAT2, ACLY, MED20, CRYBB2, MAP3K1, SLC10A3, ZC3HAV1, RSPH1, CBR3, SLC16A5, MXD4, SOX10, CYSLTR1, EXOSC2,
SERHL2, PHF1, OLIG3, UCK1, NEDD8, CD209, SEPHS1, PAQR5, PSMD9, RPSA, B3GAT3, LOC729739, NDUFA9, FDPS, KIR3DL3, TBL3, DNAI1, GNB1L, NEUROD4, L3MBTL2, PAQR4, GSC, OPN4, ANTXR2, KRT28,
PMM1, ZNF135, KIR2DS2, S1PR3, U2SURP, STK32A, IL1B, IRF2BP1, CACNA1F, BACH1, RIN2, CD248, SLC35H1, KIR3DX1, PPP1CB, SLC23A1, GNE, AKR7A3, KRT13, SLC7A2, BCCIP, CTSA, PCDHB9, REPIN1, TECTA,
SLC6A20, D2HGDH, SLC30A9, GPR142, CALN1, ASGR1, CNTFR, PDE9A, SCRT1, PC, KIR3DS1, SGPL1, RBM25, OR2T5, CASP5, SEC24C, CANX, PLA2G3, CXCR1, PGRMC2, NGB, CD58, AP2M1, CYP11B2, GPR31,
MAN2A2, PLEKHG3, CCNJ, SECISBP2L, RRAGB, DNAJB12, ACADL, TSHZ2, EIF2B4, CBLIF, RASGRP2, RNF19B, EFTUD2, ADGRE1, SLC34A3, ALDH2, TTK, MSANTD2, PGM5, ACVRL1, SLC22A13, LMBR1, SEMA6A, PCDH11Y, TMPRSS4,
KIR3DL2, MFHAS1, RPS29, RERG, DDX17, MLC1, B4GALT2, CNOT7, NPTN, BRD8, CHRM4, CETN3, SLC35E4, CCNE2, CYP26B1, PSKH1, FBXO5, GALNS, SLC12A1, AKR7L, THBS1, PURA, GIMAP4, PTS, UGT2A1,
ZNF557, UGT1A7, IRX3, AGBL3, H4C16, PREB, DDX27, BPNT2, PIK3CD, SLC39A13, RFX1, DHX37, CPE, HOXA10, MRPL12, ARAP1, CNOT4, GPR32, AKR1D1, BCAS2, HOXC11, PEDS1, STRN, GTPBP4, RNF20,
UBE2R2, CRNN, GABBR2, RNF212, ZNF117, AXIN2, SF3B4, GPBAR1, ADCY7, TBC1D8B, H2AC25, SLC33A1, ACTB, PPP6C, LRP1B, SMU1, PRDM12, MOS, DYNC1H1, LRP3, WBP11, UBE2E3, CISH, NME5, APOM,
NDUFA11, RET, HCFC2, PDAP1, USP6, ORM1, ZNF12, CAD, TMEFF2, SLC25A12, POLR2A, RAP2C, SEC24B, PGLS, TM9SF3, GRIA4, S1PR5, TFCP2L1, FCRL5, PPFIA1, OR1B1, ADORA1, EGFL7, RNF149, SLC41A1,
NIN, PGP, EHHADH, CLEC2D, NECAB2, ILF3, MCTS1, SYTL2, GCH1, ZBTB3, HEY2, NAAA, CCR10, MTREX, SOAT2, PDE7B, CLK2P1, SNX15, GPR146, CACNA2D2, AGAP3, RHOJ, SLC7A5, ATG4C, HUWE1,
ITPR3, SLC16A7, ITGB3BP, EFEMP1, TAF3, PSEN1, WDR44, PLPP1, NRBP1, ZNF775, UBQLN1, ARL2-SNX15, DNASE2B, ZNF766, ZNF479, CAPN5, HSPA2, PPP1R15B, MAN2B2, TRIM24, SHLD2, TRPV5, UVRAG, NRIP3, CYP17A1,
SGCB, RPP40, CHRNA1, CCL14, TP73, PTGS1, CBFB, MMP13, CELA2B, FGF21, SLC12A2, LCK, H2AC8, CTSG, NUDT1, GATA4, NDUFB3, RNMT, PRDM4, MYL4, WWOX, PDE6B, IRF8, FGF17, CELSR1,
SLC18B1, GHSR, STON1-GTF2A1L, IL3RA, PTGER1, TRAF1, NRG1, KNG1

Decreased fitness (366):
H3C4, MAP3K2, TBP, BAG1, IRX5, RPS6KA3, TAS1R1, H2AC7, ENPP6, LPAR1, BNC2, CXCR3, F9, CTDNEP1, NEK1, MST1R, CHD6, TRPC7, CNDP2, TTC23, NOCT, LOC100653162, ADHFE1, JAG2, TMEM209,
OXCT2, SSX6P, ZFYVE16, AKAP14, ZNF628, RAD23A, ZNF432, DDR2, IRX6, DTNB, ARHGAP20, THRA, ZFAND3, DDX60, CD46, H2AC12, MMP2, NR1H2, GBA1, HNRNPA2B1, RANBP9, NCOA4, ARRB1, UBE2F, ATP8B1,
DYNLT3, SLC10A6, SSX2, DPYS, SLC16A9, KCNT2, RHOQ, TBXT, CELA2A, TMF1, TCEAL1, BMP5, ERVW-1, NXF3, CYP24A1, UCHL3, KLF10, ZNF714, PTDSS2, CAP2, SLC10A2, LIMS1, BCL2L11, PSMB2, ZNF146,
ADAM17, CAPSL, TPST2, ZNF253, SKIL, TAAR2, SENP3, SDHD, SDHC, TMED7-TICAM2, RNF181, ALG13, SNAPIN, SSX2B, LOC650157, RASA1, RPRD1A, KLK11, ATP5PB, ACP6, H2BC13, SLC9A5, PRSS55, SLC12A8, UBE4B,
TLR6, TICAM2, PPP1R16B, SLC26A3, RXRG, PREX1, NDST1, C14orf39, ZNF426, MOB3A, RAB11FIP3, MCHR2, PPARG, ZFHX3, MYCN, ZNF141, HTR4, WDSUB1, HIVEP1, GPR22, CAPS2, PPP1R3A, MEN1, GTPBP1, ERCC1,
PBK, INTS6, HMGB2, DMRT1, PPM1A, GARS1, TWF2, DLAT, IMPA2, ZNF41, ZNF267, ZNF282, RNH1, LMNB1, DRAP1, TEAD2, HNRNPU, IGFBP5, RASSF3, ELP1, SMAD4, COXFA4L2, ZNF454, ZC3HC1, UBAP1,
NFATC2, ABLIM1, SHBG, AFF4, LILRA2, GLUD1, SLC17A4, H2AC4, CREG1, CLK3, ATXN10, OR52W1, TRIP11, SYNJ2, NPEPPS, ZZEF1, OR8G5, FURIN, CLCA3P, TRMT1, RNF144A, PTBP1, SOX7, ERBB2, ACKR5,
PI4KA, NTF3, UBC, KRT85, SPCS2, GRK2, EN2, UFC1, CAPN7, ANKRD29, PDE3A, LIG1, UBA1, ALDH1A1, PHKB, OLFML2B, CCL8, SLC6A18, IL17RB, SNAPC4, NSRP1, RNF25, PI4KAP2, PRKCQ, SSX3,
CLIC2, SLCO1B7, MAGED1, GGPS1, PCGF6, GALNT6, MYLIP, ARHGAP17, GDF15, ZNF37A, CEBPZ, CYP2R1, MID1, RNF112, BRCC3, NUMB, ARHGEF12, TNKS, PGK2, RAPGEF1, OXSR1, IL18R1, CPA2, DNAJC12, MAP3K12,
GLP1R, H2AC11, ZBTB40, DMTF1, MMP15, THBS3, HMGCS2, TSSK3, ZNF148, SOCS4, CPSF1, ZNF684, ATXN3, A2ML1, ZNF420, CPM, AIFM3, CDKL4, PAN3, TBX4, TULP4, DDB2, TSN, ADGRF1, MAP3K7,
PSMD4, TUBB4A, RABGGTA, FBXL2, ZNF322P1, ZNF362, INPP4B, PPFIA2, OR7E91P, PAWR, FGF12, ELP3, BMP2, CCDC146, SP7, ZNF143, CUL9, ADPRH, CBLB, DHX9, BMP15, OR2L3, TUSC3, OR4D11, RAC1,
MIB1, TRPM1, UBTF, TESK2, PRICKLE1, ACVR1, GALNT4, SNRPA, TRPM2, HIBCH, CSF2, PABPC1, PLAU, FBXO15, GPRC5C, CTPS2, CALB1, MPPED1, RTEL1-TNFRSF6B, HSF1, PAX8, MYLK3, COL14A1, SPDEF, ABCB1,
ATM, DGKG, PCDHB10, TRAPPC8, POR, RBKS, RHOT1, USP49, ADAMTS18, CRADD, POU3F4, ECD, GSK3A, PDE11A, CNKSR2, TFB1M, HOMER2, ADAMTS16, SLC26A11, ANXA8L1, ARSL, MYBPH, ADRB2, PDE1A, PLA2G2A,
SRPK1, TRPV2, ABCA5, TNFRSF10D, TOPORS, AHR, PIR-FIGF, ESM1, CDK4, ZMAT2, MAN2A1, ZNF124, WIF1, MBL2, NPTXR, CSGALNACT1, CPAP, STK38L, HPCA, BTF3P11, EXO1, KCNE1, KCNV1, FPR3, CCNB1,
ADARB2, TAAR6, H2AC20, CSF3R, NDUFB6, ZNF773, INKA2, QKI, CLDN8, ALDH3B2, SCN1A, GTSE1, PRDM16, ZNF436, KCNN1, LPGAT1
